developmental and epileptic encephalopathy 31B
Rattus norvegicus, Rat Genome Database disease ontology annotations

A developmental and epileptic encephalopathy characterized by early-onset epilepsy, generalized muscular hypotonia, visual impairment, and severe neurodevelopmental delay that has material basis in homozygous mutation in the DNM1 gene on chromosome 9q34.

Identifier: DOID:0070376
Synonyms: DEE31B; developmental and epileptic encephalopathy 31B, autosomal recessive
Parent terms: is a autosomal recessive disease; is a developmental and epileptic encephalopathy
Evidence codes: ISO sequence orthology

Genes annotated directly (1):
- Dnm1 (dynamin 1): ISO from OMIM; ISO from ClinVar PMID:25741868
